glomerulosclerosis
Homo sapiens, Rat Genome Database disease ontology annotations

A glomerulonephritis that is characterized by hardening of the glomerulus in the kidney.

Identifier: DOID:0050851
Parent terms: is a renal fibrosis; is a glomerulonephritis
Child terms with annotated genes: focal segmental glomerulosclerosis (121)
Evidence codes: IDA direct assay; IMP mutant phenotype; ISO sequence orthology

Genes annotated directly (23):
- PLA2G7 (phospholipase A2 group VII): IMP PMID:16213192
- SPP1 (secreted phosphoprotein 1): ISO PMID:12675855
- HBEGF (heparin binding EGF like growth factor): induces, IDA PMID:16107576
- MMP1 (matrix metallopeptidase 1): ISO PMID:20406136; ISO PMID:21275176
- SLC2A1 (solute carrier family 2 member 1): ISO PMID:19918242
- RGS2 (regulator of G protein signaling 2): susceptibility, ISO PMID:26606876
- TNFRSF1B (TNF receptor superfamily member 1B): ISO PMID:23389459
- FBN1 (fibrillin 1): ISO PMID:16380460
- ACE (angiotensin I converting enzyme): treatment, ISO PMID:21718676
- IL1B (interleukin 1 beta): ISO PMID:19948880
- SHC1 (SHC adaptor protein 1): ameliorates, ISO PMID:27270176
- RNLS (renalase, FAD dependent amine oxidase): ISO PMID:24022426
- ESR2 (estrogen receptor 2): susceptibility, ISO PMID:12000739
- SYNPO (synaptopodin): treatment, ISO PMID:22125642
- AGER (advanced glycosylation end-product specific receptor): ISO PMID:23046363 | treatment, ISO PMID:20554645
- AGTR2 (angiotensin II receptor type 2): ISO PMID:12495295; ISO PMID:20042458; ISO PMID:20631980
- NPHS1 (NPHS1 adhesion molecule, nephrin): treatment, ISO PMID:22125642
- APOE (apolipoprotein E): ISO PMID:21907828; ISO PMID:22207560
- SERPINE1 (serpin family E member 1): ISO PMID:27129290 | treatment, ISO PMID:26999660
- PLEKHA7 (pleckstrin homology domain containing A7): ISO PMID:25136115 | ameliorates, ISO PMID:25136115
- PPARG (peroxisome proliferator activated receptor gamma): treatment, ISO PMID:11318962
- AGTR1 (angiotensin II receptor type 1): ISO PMID:12495295
- MMP9 (matrix metallopeptidase 9): ISO PMID:20406136; ISO PMID:9300240

Further genes annotated to more specific terms (110):
ACE2, ACTA2, ACTN4, ACTR3, AGT, ANGPT2, ANLN, ANXA5, APOL1, ARHGAP24, AVIL, BBS2, BBS7, BDKRB1, C3, CASP9, CAT, CCL11, CCL3, CCN2, CD2AP, CEP120, CEP290, CFB, CFH,
CFI, CMAS, COL4A1, COL4A4, COL4A5, COQ2, COQ8B, CPLANE1, CRB2, CUBN, DDX41, DGKE, EDN1, EYA1, FAT1, FN1, GNAQ, HADHB, HAVCR1, HR, HSPB1, INF2, INPP5E, ITGB3, ITGB4,
JAG1, LAMB2, LIPC, LMX1B, LPL, MED28, MIR193A, MMP2, MPV17, MT-TL1, MT-TY, MYH10, MYH9, MYO1E, MYO9A, NOS2, NPHP1, NPHP4, NPHS2, NR3C1, NUP107, NUP205, NUP93, PAX2, PCNA,
PDSS2, PIAS1, PKD1, PLCE1, PMM2, PODXL, PPP3CA, PPP3CB, RAP1GAP, REG1A, REN, RPGRIP1L, SCARB2, SDCCAG8, SGPL1, SHH, SLC26A3, SMARCAL1, SREBF2, SRGAP1, STAT3, TCTN2, TGFB1, TMEM63C, TNF,
TNFAIP2, TNFRSF1A, TRIM8, TRPC6, UMOD, VLDLR, VWF, WT1, XPO5, ZMPSTE24
